GO term: enterobactin transport
Species: Aspergillus nidulans FGSC A4
Database: Gene Ontology annotations
Description: The directed movement of the siderochrome enterobactin, a cyclic trimer of 2, 3 dihydroxybenzoylserine into, out of or within a cell, or between cells, by means of some agent such as a transporter or pore.
Identifier: GO:0042930
Synonyms: enterochelin transport
Parent terms: is a organic hydroxy compound transport; is a siderophore transport
Aspect: biological process
Evidence codes: IEA electronic annotation

Genes annotated directly (1):
- mirA: involved in, IEA
